Gene set: PIGY
Species: Homo sapiens
Database: Harmonizome dataset Pathway Commons Protein-Protein Interactions
Description: phosphatidylinositol glycan anchor biosynthesis, class Y. The protein encoded by this gene is part of the GPI-N-acetylglucosaminyltransferase (GIP-GnT) complex which initiates the biosynthesis of glycosylphosphatidylinositol (GPI). GPI is synthesized in the endoplasmic reticulum and serves as an anchor for many surface proteins. Proteins containing GPI anchors can have an important role in cell-cell interactions. The transcript for this gene is bicistronic. The downstream open reading frame encodes this GPI-GnT complex protein, while the upstream open reading frame encodes a protein with unknown function, as represented by GeneID:100996939. [provided by RefSeq, Aug 2012] (NCBI Entrez Gene Database, 84992)
Link: http://www.ncbi.nlm.nih.gov/gene/84992
Set type: interacting protein
Association: protein-protein associations from low-throughput or high-throughput protein-protein interaction data
Measurement: association by data aggregation

Genes (2):
- ABCB4 (ATP binding cassette subfamily B member 4)
- UBC (ubiquitin C)
